Organism: Sus scrofa
Source: Gene Ontology annotations
Aspect: biological process
Evidence codes: IEA electronic annotation

Genes annotated directly (1):
- GRIN1 (glutamate ionotropic receptor NMDA type subunit 1): involved in, IEA

GO term: response to glycine
Any process that results in a change in state or activity of a cell or an organism (in terms of movement, secretion, enzyme production, gene expression, etc.) as a result of a glycine stimulus.
Identifier: GO:1905429
Synonyms: response to aminoacetic acid; response to aminoethanoic acid; response to Gly; response to glycin
Parent terms: is a response to amino acid; is a response to nitrogen compound; is a response to oxygen-containing compound
